Set: phex
Organism: Homo sapiens
Source: Harmonizome dataset GeneRIF Biological Term Annotations
Set type: biological term
Association: gene-biological term associations from literature-supported statements describing functions of genes
Measurement: association by literature curation
phosphate regulating endopeptidase homolog, X-linked. The protein encoded by this gene is a transmembrane endopeptidase that belongs to the type II integral membrane zinc-dependent endopeptidase family. The protein is thought to be involved in bone and dentin mineralization and renal phosphate reabsorption. Mutations in this gene cause X-linked hypophosphatemic rickets. Alternative splicing results in multiple transcript variants. [provided by RefSeq, Sep 2013] (NCBI Entrez Gene Database, 5251)

Genes (9):
ALPL, DMP1, ENPP1, FGF23, MEPE, PARP1, PHEX, PTHLH, TNF
